Organism: Homo sapiens
Source: Enrichr library COMPARTMENTS Curated 2025
Set type: proteins located in a subcellular compartment
Resource: https://compartments.jensenlab.org/Search

Genes (262):
AGO1 AGO2 AGO3 AGO4 AICDA AJUBA ANG ANKRD34A ANKRD34B ANKRD34C APOBEC3A_B APOBEC3B APOBEC3C APOBEC3D APOBEC3F APOBEC3G APOBEC3H ASZ1 ATXN2 ATXN2L BARD1 BMAL1 BTBD1 BTBD2 CAPRIN1
CARHSP1 CDC42 CDK9 CELF1 CHTOP CIRBP CLOCK CMA1 CNOT1 CNOT2 CNOT3 CNOT7 CNOT8 CNOT9 CTSG CTSH DAZAP2 DCP1A DCP1B DCP2 DCPS DDX1 DDX19A DDX19B DDX25
DDX28 DDX3X DDX3Y DDX4 DDX6 DHX30 DHX36 DHX9 DIS3L2 DNAJC5 DYNC1I1 DYRK3 EDC3 EDC4 EID1 EIF2S1 EIF3B EIF4A1 EIF4E EIF4E2 EIF4EBP2 EIF4ENIF1 EIF4G1 ELAVL1 ENDOV
EXD1 FAM184A FASTK FASTKD1 FASTKD2 FASTKD3 FASTKD4 FASTKD5 FLG FMR1 FXR1 FXR2 G3BP1 G3BP2 GABPB1 GARRE1 GHR GIGYF2 GRB7 GRSF1 HABP4 HELZ HELZ2 HENMT1 HIPK2
HNRNPK HNRNPL HNRNPU HOXD10 HSF1 ICOSLG IGF2BP1 IGF2BP2 IGF2BP3 INA IQGAP1 KHNYN KPNB1 LARP1 LARP1B LARP4B LIG4 LIMD1 LIN28A LOC102723996 LSM1 LSM14A LSM14B LSM2 LSM3
LSM4 LSM6 MAEL MAP1LC3C MAPT MBNL1 MCC MCRIP1 MCRIP2 MEX3A MEX3B MOV10 MOV10L1 MYH1 NANOS2 NANOS3 NBDY NFKBIZ NLRP4 NUFIP2 NYNRIN OGFOD1 PABPC1 PABPC1L PABPC1L2A
PABPC1L2B PABPC3 PABPC4 PABPC4L PABPC5 PAN3 PATL1 PATL2 PCBP1 PIWIL1 PIWIL2 PIWIL3 PIWIL4 PKP1 PMS2 PNRC1 PNRC2 POLDIP3 POLI POLR2G POTEF PPP6R2 PRKAA2 PSMA2 PSMA4
PSMA6 PSMC2 PSMC3 PUM1 PUM2 QKI RBFOX1 RBM20 RBM4 RBPMS RBPMS2 RC3H1 RC3H2 RNASE1 RNF135 ROCK1 ROCK2 RPL28 RPL6 RPLP0 RPS4X RPS6 RPTOR RPUSD3 RPUSD4
SAMD4A SAMD4B SARNP SERPINB1 SHB SHFL SLC39A2 SMG1 SMN1 SMN2 SNCAIP SNRPB2 SNRPG SOCS1 SQSTM1 SSB STAU1 STAU2 SUMO1 SYMPK SYNE1 TAF5L TDRD1 TDRD5 TDRD6
TDRD7 TDRD9 TDRKH TIA1 TIAL1 TNRC6A TNRC6B TNRC6C TOP1 TRIM21 TRIM25 TRIM5 TRIM71 TRUB2 TSTD1 TUBA1A TUBB TUT4 UBAP2 UHMK1 UPF2 USP3 VCP WTIP YBX1
YTHDC2 YTHDF1 YTHDF2 YTHDF3 ZC3H12A ZC3H12B ZC3H12C ZC3H12D ZFAND1 ZFP36 ZFP36L1 ZNFX1

Gene set: RIBONUCLEOPROTEIN GRANULE
